Micrurus altirostris: curated Gene Ontology annotations
Source: UniProt-GOA
Evidence codes: EXP inferred from experiment

extracellular region (cellular component, GO:0005576)
- F5CPF1 (Phospholipase A2 MALT0035C): located in, EXP PMID:21515432
- F5CPE2 (Three-finger toxin MALT0063C): located in, EXP PMID:21515432
- F5CPD8 (Three-finger toxin MALT0057C): located in, EXP PMID:21515432
- F5CPE4 (Three-finger toxin MALT0066C): located in, EXP PMID:21515432
- F5CPD7 (Three finger toxin MALT0054C): located in, EXP PMID:21515432
- F5CPE6 (Three-finger toxin MALT0070C): located in, EXP PMID:21515432
- F5CPE3 (Three-finger toxin MALT0065C): located in, EXP PMID:21515432
- F5CPD5 (Three-finger toxin MALT0051C): located in, EXP PMID:21515432
- F5CPE0 (Three-finger toxin MALT0059C): located in, EXP PMID:21515432
- F5CPD6 (Three-finger toxin MALT0052C): located in, EXP PMID:21515432
- F5CPD3 (Three-finger toxin MALT0044C): located in, EXP PMID:21515432
- F5CPD9 (Three-finger toxin MALT0058C): located in, EXP PMID:21515432
